Organism: Mus musculus
Source: Enrichr library MGI Mammalian Phenotype 2017
Set type: genes associated with a phenotype

Genes (20):
- Aebp1 (AE binding protein 1)
- Afap1 (actin filament associated protein 1)
- Bcl2l11 (BCL2 like 11)
- Bmf (BCL2 modifying factor)
- Bsx (brain specific homeobox)
- Ccne1 (cyclin E1)
- Cd44 (CD44 antigen)
- Erbb3 (erb-b2 receptor tyrosine kinase 3)
- Igfbp7 (insulin-like growth factor binding protein 7)
- Il6st (interleukin 6 signal transducer)
- Lbh (limb-bud and heart)
- Lif (leukemia inhibitory factor)
- Mfge8 (milk fat globule EGF and factor V/VIII domain containing)
- Mrtfa (myocardin related transcription factor A)
- Nos2 (nitric oxide synthase 2, inducible)
- Plg (plasminogen)
- Ptprf (protein tyrosine phosphatase receptor type F)
- Rln1 (relaxin 1)
- Xdh (xanthine dehydrogenase)
- Timp3 (tissue inhibitor of metalloproteinase 3)

Gene set: MP:0006271 abnormal involution of the mammary gland
